Panel: Fetal anomalies (part 1 of 9)
Species: Homo sapiens
Database: PanelApp Australia gene panels (green: diagnostic grade; amber: borderline; red: low evidence)
Description: The Fetal Anomalies panel is intended to be used in the prenatal setting where multidisciplinary review (e.g. clinical geneticist, maternal-fetal medicine specialist, genetic pathologist, clinical scientist, paediatric subspecialist) considers a monogenic disorder is likely based on the presenting clinical features. It can also be used to direct analysis as part of fetal molecular autopsy. Common example clinical indications include: • Multiple structural anomalies • Suspected skeletal dysplasias (IUGR of placental origin should be excluded) • Large echogenic kidneys (in the absence of ureter or bladder outlet obstruction) • Major CNS abnormalities (excluding neural tube defects) • Multiple contractures (excluding isolated bilateral talipes) • Nuchal translucency of greater than 6.5mm plus another anomaly (that can include a minor finding) • Isolated non-immune fetal hydrops (detected at or after the routine 18-20-week scan in the second or third trimesters), defined as fluid/oedema in at least two compartments (e.g. skin, pleural, pericardial or ascites). Chromosomal microarray is strongly recommended prior to genomic testing. More targeted panels such as Hydrops, Ventriculomegaly, Arhthrogryposis are also available. This panel is based on a targeted virtual gene panel for developmental disorders developed by the PAGE (Prenatal Assessment of Genomes and Exomes) group, Lord et al 2019, and subsequent refinement by Genomics England/NHS Genomic Medicine Service. It incorporates panels used in the Melbourne Genomics Perinatal Molecular Autopsy study.

Genes on the panel (2228):
- FIG4: green, (biallelic; Yunis-Varon syndrome, OMIM:216340; Yunis-Varon syndrome, MONDO:0008995) PMID:23623387 PMID:18758830
- AGT: green, (biallelic; Renal tubular dysgenesis, MIM# 267430) PMID:16116425 PMID:34234805
- CCNO: red, (biallelic; Ciliary dyskinesia, primary, 29 615872) PMID:30166424 PMID:24747639
- NKX3-2: green, (biallelic; Spondylo-megaepiphyseal-metaphyseal dysplasia (MIM#613330)) PMID:20004766 PMID:29704686
- ATXN2L: amber, (monoallelic; macrocephaly; intellectual disability) PMID:33283965 PMID:33057194
- FOXRED1: green, (biallelic; Mitochondrial complex I deficiency, nuclear type 19 MIM#618241) PMID:33613441
- AFF3: green, (monoallelic; KINSSHIP syndrome, MIM# 619297) PMID:31388108 PMID:33961779
- TUFM: green, (biallelic; Combined oxidative phosphorylation deficiency 4, MIM #610678) PMID:26741492 PMID:17160893
- DAW1: green, (biallelic; Primary ciliary dyskinesia, with or without heterotaxy, MIM#620570)
- RAB33B: red, (biallelic; Smith-McCort dysplasia 2, OMIM:615222; Smith-McCort dysplasia 2, MONDO:0014087)
- RNASET2 (ribonuclease T2): amber, (biallelic; Leukoencephalopathy, cystic, without megalencephaly MIM#612951) PMID:31349848 PMID:19525954
- PURA: amber, (monoallelic; Neurodevelopmental disorder with neonatal respiratory insufficiency, hypotonia, and feeding difficulties (OMIM 616158)) PMID:25439098 PMID:25342064
- SETBP1: green, (monoallelic; Schinzel-Giedion midface retraction syndrome, MIM# 269150) PMID:20436468
- DYNC1H1: green, (monoallelic; Charcot-Marie-Tooth disease, axonal, type 20, MIM# 614228; Mental retardation, autosomal dominant 13, MIM# 614563) PMID:25609763 PMID:25512093
- WLS: green, (biallelic; Zaki syndrome, MIM#619648) PMID:34587386
- KCNH1: green, (monoallelic; Zimmermann-Laband syndrome 1, OMIM:135500) PMID:33811134
- ARMC9: green, (biallelic; Joubert syndrome 30, MIM# 617622) PMID:28625504
- MAP3K20: green, (biallelic; Split-foot malformation-mesoaxial polydactyly syndrome, MONDO:0014816; Myopathy, centronuclear, 6, with fiber-type disproportion, MONDO:0054695) PMID:26755636 PMID:27816943
- TINF2: green, (monoallelic; Revesz syndrome, MIM# 268130) PMID:1404302 PMID:18252230
- PEX1: green, (biallelic; Peroxisome biogenesis disorder 1A (Zellweger) (MIM#214100)) PMID:21031596
- FGF17: red, (monoallelic; Hypogonadotropic hypogonadism 20 with or without anosmia 615270) PMID:31200363 PMID:31748124
- ASCC1: green, (biallelic; Spinal muscular atrophy with congenital bone fractures 2 MIM#616867) PMID:28749478 PMID:26924529
- SMARCAL1: green, (biallelic; Schimke immunoosseous dysplasia (MIM#242900)) PMID:15523612 PMID:20301550
- IL11RA: green, (biallelic; Craniosynostosis and dental anomalies, MIM# 614188) PMID:21741611 PMID:32277509
- RAB18 (RAB18, member RAS oncogene family): green, (biallelic; Warburg micro syndrome 3, MIM# 614222) PMID:21473985 PMID:23420520
- IDS: green, (x-linked; Mucopolysaccharidosis II MIM#309900; MONDO:0010674) PMID:9921913 PMID:9762601
- IQCE: green, (biallelic; Polydactyly, postaxial, type A7 - MIM#617642) PMID:31549751 PMID:28488682
- IKBKG (inhibitor of nuclear factor kappa B kinase regulatory subunit gamma): green, (x-linked; ncontinentia pigmenti, MIM# 308300) PMID:22564885 PMID:12975158
- HHAT: green, (biallelic; Nivelon-Nivelon-Mabille syndrome 600092) PMID:24784881 PMID:30912300
- DNAI1: green, (biallelic; Ciliary dyskinesia, primary, 1, with or without situs inversus, MIM# 244400) PMID:10577904 PMID:11231901
- PUS7: amber, (biallelic; Intellectual developmental disorder with abnormal behavior, microcephaly, and short stature; OMIM #618342) PMID:30526862 PMID:30778726
- SLC39A13: red, (biallelic; Ehlers-Danlos syndrome, spondylodysplastic type, 3 (MIM#612350)) PMID:18985159 PMID:18513683
- RIPPLY3: amber, (monoallelic; Congenital heart disease, MONDO:0005453, RIPPLY3-related) PMID:30241482 PMID:21177346
- SHANK1: red, (monoallelic; Neurodevelopmental disorder, MONDO:0700092, SHANK1-related) PMID:22503632 PMID:25188300
- CHAMP1: green, (monoallelic; Mental retardation, autosomal dominant 40 (MIM#616579); microcephaly) PMID:27148580 PMID:26340335
- ERCC8: green, (biallelic; Cockayne syndrome, type A, MIM# 216400) PMID:14661080 PMID:21108394
- IFITM5: green, (monoallelic; Osteogenesis imperfecta, type V MIM#610967) PMID:22863190 PMID:22863195
- FANCC: green, (biallelic; Fanconi anemia, complementation group C, MIM# 227645; MONDO:0009213) PMID:20301575 PMID:31044565
- STRADA: green, (biallelic; Polyhydramnios, megalencephaly, and symptomatic epilepsy, OMIM:611087; Polyhydramnios, megalencephaly, and symptomatic epilepsy, MONDO:0012611) PMID:17522105 PMID:27170158
- PACS1: green, (monoallelic; Schuurs-Hoeijmakers syndrome (MIM# 615009)) PMID:30712880 PMID:26842493
- PCNT: green, (biallelic; Microcephalic osteodysplastic primordial dwarfism, type II, MIM# 210720; MONDO:0008872) PMID:18174396 PMID:12210304
- SLC12A1: green, (biallelic; Bartter syndrome, type 1, MIM#601678)
- PAN2: green, (biallelic; Developmental delay with variable cardiac and renal congenital anomalies and dysmoprhic facies, MIM# 621384) PMID:29620724
- DNAH5 (dynein axonemal heavy chain 5): green, (biallelic; Ciliary dyskinesia, primary, 3, with or without situs inversus (MIM #608644); Heterotaxy) PMID:16627867
- RMRP: green, (biallelic; Anauxetic dysplasia 1, MIM#607095)
- MYH3: green, (both monoallelic and biallelic; Arthrogryposis, distal, type 2A (Freeman-Sheldon) MIM# 193700; Arthrogryposis, distal, type 2B3 (Sheldon-Hall) MIM# 618436) PMID:25957469 PMID:26544689
- KRT74 (keratin 74): red, (monoallelic; Woolly hair, autosomal dominant (MIM#194300)) PMID:21188418
- CC2D2A: green, (biallelic; Joubert syndrome 9, MIM# 612285; Meckel syndrome 6, MIM# 612284) PMID:18387594 PMID:18950740
- GDI1 (GDP dissociation inhibitor 1): red, (x-linked; Intellectual developmental disorder, X-linked 41 MIM#300849)
- ASXL1 (ASXL transcriptional regulator 1): green, (monoallelic; Bohring-Opitz syndrome , MIM#605039) PMID:29446906 PMID:21706002
- RAB23: green, (biallelic; Carpenter syndrome (MIM#201000)) PMID:17503333 PMID:21412941
- POMK: green, (biallelic; Muscular dystrophy-dystroglycanopathy (congenital with brain and eye anomalies), type A 615249) PMID:24556084 PMID:24925318
- GLUL: green, (biallelic; Glutamine deficiency, congenital MIM#610015) PMID:16267323 PMID:21353613
- MCM7: amber, (biallelic; Syndromic disease, MONDO:0002254, MCM7-related; Meier-Gorlin syndrome) PMID:33654309 PMID:34059554
- PRDM6: amber, (monoallelic; Patent ductus arteriosus 3 - MIM#617039) PMID:27181681
- DPF2: green, (monoallelic; Coffin-Siris syndrome 7, MIM#618027) PMID:29429572 PMID:31706665
- PIGG: amber, (biallelic; Intellectual developmental disorder, autosomal recessive 53, MIM#616917) PMID:26996948
- GPKOW: green, (x-linked; syndromic disease, MONDO:0002254, GPKOW-related) PMID:28612833 PMID:40221893
- SLC31A1: amber, (biallelic; Neurodegeneration and seizures due to copper transport defect, MIM# 620306) PMID:36562171
- TAB2: green, (monoallelic; Mitral valve disease, cardiomyopathy, short stature and hypermobility, Noonan syndrome-like; Congenital heart defects, nonsyndromic, 2 (MIM#614980)) PMID:34456334
- CA8: red, (biallelic; Cerebellar ataxia and mental retardation with or without quadrupedal locomotion 3, MIM#613227) PMID:21937992 PMID:19461874
- DDHD2: red, (biallelic; Spastic paraplegia 54, autosomal recessive, MIM# 615033; MONDO:0014018) PMID:23486545 PMID:24482476
- TREX1: green, (biallelic; Aicardi-Goutieres syndrome 1, dominant and recessive, MIM# 225750) PMID:33527515
- SLC35A1: amber, (biallelic; Congenital disorder of glycosylation, type IIf, MIM# 603585) PMID:28856833 PMID:23873973
- COL11A2: green, (both monoallelic and biallelic; Fibrochondrogenesis 2, MIM# 614524; Otospondylomegaepiphyseal dysplasia, autosomal recessive, MIM# 215150)
- SLC1A2: red, (monoallelic; Developmental and epileptic encephalopathy 41, MIM#	617105) PMID:27476654 PMID:28777935
- SMOC1: green, (biallelic; Microphthalmia with limb anomalies, MIM# 206920) PMID:21194678 PMID:21194680
- SLC13A5: green, (biallelic; Developmental and epileptic encephalopathy 25, with amelogenesis imperfecta MIM#615905; MONDO:0014392) PMID:24995870 PMID:26384929
- PDCD6IP: green, (biallelic; Microcephaly 29, primary, autosomal recessive, MIM# 620047) PMID:32286682
- NAA10: green, (x-linked; Microphthalmia, syndromic 1, MIM# 309800 Ogden syndrome MIM#300855) PMID:30842225 PMID:24431331
- BRCA1: green, (biallelic; Fanconi anaemia, complementation group S, MIM# 617883)
- ALG2: red, (biallelic; Myasthenic syndrome, congenital, 14, with tubular aggregates, MIM# 616228; Congenital disorder of glycosylation, type Ii, MIM# 607906) PMID:23404334 PMID:24461433
- ARL3: green, (biallelic; Joubert syndrome 35- MIM#618161) PMID:30269812 PMID:16565502
- BRPF1 (bromodomain and PHD finger containing 1): green, (monoallelic; Intellectual developmental disorder with dysmorphic facies and ptosis, MIM# 617333; MONDO:0015022) PMID:27939640 PMID:27939639
- BSND: green, (biallelic; Bartter syndrome, type 4a, MIM#602522)
- COL6A2: green, (both monoallelic and biallelic; Bethlem myopathy 1, MIM# 158810; Ullrich congenital muscular dystrophy 1, MIM# 254090)
- CYB5R3: amber, (biallelic; Methaemoglobinemia, type II, MIM# 250800)
- MAGEL2: green, (monoallelic; Schaaf-Yang syndrome, MIM# 615547) PMID:26365340 PMID:27195816
- BPTF: amber, (monoallelic; Neurodevelopmental disorder with dysmorphic facies and distal limb anomalies AD, MIM#617755) PMID:28942966 PMID:33522091
- TOR1AIP1: green, (biallelic; Muscular dystrophy, autosomal recessive, with rigid spine and distal joint contractures - #61707; congenital myasthenic syndrome) PMID:33215087 PMID:32055997
- TGFB3: green, (monoallelic; Loeys-Dietz syndrome 5, MIM# 615582)
- GOLGA2: amber, (biallelic; Developmental delay with hypotonia, myopathy, and brain abnormalities, MIM 620240) PMID:34424553 PMID:26742501
- NDUFA10: amber, (biallelic; Mitochondrial complex I deficiency, nuclear type 22, MIM#618243) PMID:21150889 PMID:26741492
- ZNF423: green, (both monoallelic and biallelic; Joubert syndrome 19 614844; Nephronophthisis 14  614844) PMID:22863007 PMID:26539891
- ALB: green, (biallelic; Analbuminemia, MIM#616000) PMID:23730173 PMID:15300429
- MESP1: amber, (monoallelic; Congenital heart disease) PMID:28677747 PMID:28050627
- MAX: green, (monoallelic; Polydactyly-macrocephaly syndrome, MIM# 620712) PMID:38141607
- FLNC: green, (monoallelic; Arthrogryposis; congenital myopathy) PMID:29858533 PMID:30260051
- GRIK2: amber, (monoallelic; Neurodevelopmental disorder with impaired language and ataxia and with or without seizures, MIM# 619580) PMID:34375587 PMID:17847003
- ANAPC1: green, (biallelic; Rothmund-Thomson syndrome, type 1, MIM# 618625) PMID:31303264
- SASS6 (SAS-6 centriolar assembly protein): green, (biallelic; Microcephaly 14, primary, autosomal recessive, MIM# 616402) PMID:24951542 PMID:30639237
- PPP1R13L: green, (biallelic; Arrhythmogenic cardiomyopathy with or without ectodermal abnormalities, MIM#620519) PMID:32666529 PMID:28864777
- TGFBR2: green, (monoallelic; Loeys-Dietz syndrome 2, MIM# 610168)
- CHRNG: green, (biallelic; Escobar syndrome, MIM# 265000; Multiple pterygium syndrome, lethal type, MIM# 253290) PMID:16826520 PMID:16826531
- UQCRB (ubiquinol-cytochrome c reductase binding protein): red, (biallelic; Mitochondrial complex III deficiency, nuclear type 3, MIM #615158) PMID:12709789 PMID:28604960
- PHGDH: green, (biallelic; Neu-Laxova syndrome 1, MIM# 256520) PMID:11895570 PMID:11494295
- PRR12: green, (monoallelic; Neuroocular syndrome, MIM#619539; Complex microphthalmia) PMID:33314030 PMID:29556724
- PQBP1: green, (x-linked; Renpenning syndrome, MIM#309500) PMID:31840929 PMID:14634649
- FTL: green, (monoallelic; Hyperferritinemia-cataract syndrome, MIM# 600886)
- ACTG1: green, (monoallelic; Baraitser-Winter syndrome 2, MIM#614583)
- CEP83: green, (biallelic; Nephronophthisis 18, MIM# 615862; MONDO:0014374) PMID:24882706
- USP27X: red, (x-linked; Mental retardation, X-linked 105, MIM#300984) PMID:25644381
- COQ7: green, (biallelic; Coenzyme Q10 deficiency, primary, 8 - MIM#616733) PMID:33215859 PMID:28125198
- ZMYND8: green, (monoallelic; Neurodevelopmental disorder, MONDO:0700092, ZMYND8-related; Delayed speech and language development) PMID:35916866 PMID:32530565
- TALDO1: green, (biallelic; Transaldolase deficiency, 606003; Fetal hydrops) PMID:25388407 PMID:23315216
- LEF1: green, (monoallelic; Ectodermal dysplasia 17 with or without limb malformations, MIM# 621224) PMID:32022899 PMID:35583550
- LIPT1: red, (biallelic; Lipoyltransferase 1 deficiency, MIM#616299) PMID:24341803 PMID:24256811
- ARFGEF2: green, (biallelic; Periventricular heterotopia with microcephaly, OMIM:608097) PMID:25160555 PMID:26126837
- MAB21L1: green, (both monoallelic and biallelic; Cerebellar, ocular, craniofacial, and genital syndrome OMIM#618479; Microphthalmia MONDO:0021129, MAB21L1-related) PMID:30487245 PMID:39016008
- CEP85L: green, (monoallelic; Lissencephaly 10, posterior predominant (MIM618873)) PMID:32097630
- CEP290: green, (biallelic; Bardet-Biedl syndrome 14, MIM# 615991; Joubert syndrome 5, MIM# 610188) PMID:16682973 PMID:16682970
- MYBPC3: green, (biallelic; Neonatal hypertrophic cardiomyopathy; Cardiomyopathy, hypertrophic, 4 - MIM#115197) PMID:16679492 PMID:17937428
- TMEM17: green, (biallelic; Meckel syndrome MONDO:0018921, TMEM17-related)
- PREPL: amber, (biallelic; Myasthenic syndrome, congenital, 22, MIM#616224; Hypotonia-cystinuria syndrome) PMID:29483676 PMID:28726805
- B3GAT3: green, (biallelic; Multiple joint dislocations, short stature, craniofacial dysmorphism, with or without congenital heart defects 245600) PMID:21763480 PMID:25893793
- FGD1: green, (x-linked; Aarskog-Scott syndrome, MIM # 305400; Mental retardation, X-linked syndromic 16, MIM# 305400) PMID:7954831 PMID:20082460
- NBAS: green, (biallelic; Short stature, optic nerve atrophy, and Pelger-Huet anomaly (MIM#614800); bone fragility) PMID:20577004 PMID:27789416
- AKT2: green, (monoallelic; Hypoinsulinemic hypoglycemia and body hemihypertrophy, MONDO:0009416; Hypoinsulinemic hypoglycemia with hemihypertrophy, OMIM:240900) PMID:24285683 PMID:21979934
- EFTUD2: green, (monoallelic; Mandibulofacial dysostosis, Guion-Almeida type, MIM# 610536; Mandibulofacial dysostosis-microcephaly syndrome MONDO:0012516) PMID:22305528 PMID:23188108
- KMT5B: red, (monoallelic; Intellectual developmental disorder, autosomal dominant 51 MIM# 617788) PMID:25363768 PMID:28191889
- WNT5A: green, (monoallelic; Robinow syndrome, autosomal dominant 1; OMIM# 180700) PMID:17256787
- PLK4: green, (biallelic; Microcephaly and chorioretinopathy, autosomal recessive, 2, OMIM #616171) PMID:25344692 PMID:25320347
- ZMPSTE24: green, (biallelic; Mandibuloacral dysplasia with type B lipodystrophy, MIM# 608612; MONDO:0012074) PMID:11923874 PMID:22718200
- YIPF5: green, (biallelic; Microcephaly, epilepsy, and diabetes syndrome 2 , MIM#619278)
- SPTBN5: red, (biallelic; Sacral agenesis; Multicystic kidney) PMID:28007035 PMID:32732226
- DYNLT2B: green, (biallelic; Short-rib thoracic dysplasia 17 with or without polydactyly, MONDO:0054565; JATD) PMID:28475963 PMID:26044572
- DICER1: green, (monoallelic; GLOW syndrome, somatic mosaic	- MIM#618272; Goiter, multinodular 1, with or without Sertoli-Leydig cell tumors - MIM#138800) PMID:27960159 PMID:29343557
- CRYBB2: green, (monoallelic; Cataract 3, multiple types, MIM# 601547) PMID:9158139 PMID:10634616
- TMEM260: green, (biallelic; Structural heart defects and renal anomalies syndrome, OMIM:617478; Structural heart defects and renal anomalies syndrome, MONDO:0044321) PMID:34612517 PMID:28318500
- EIF4A3: green, (biallelic; Robin sequence with cleft mandible and limb anomalies, MIM# 268305; Richieri-Costa-Pereira syndrome) PMID:24360810
- TMEM126B: amber, (biallelic; Mitochondrial complex I deficiency, nuclear type 29 (MIM#618250)) PMID:27374774 PMID:27374773
- NPM1: amber, (monoallelic; Dyskeratosis congenita, MONDO:0015780, NPM1-related) PMID:31570891
- SRPK3: amber, (x-linked; Intellectual developmental disorder, X-linked, 114, MIM#301134) PMID:39073169
- SLC25A4: green, (monoallelic; Mitochondrial DNA depletion syndrome 12A (cardiomyopathic type) AD, MIM#617184) PMID:30013777 PMID:27693233
- FGF20: amber, (biallelic; Renal hypodysplasia/aplasia 2, MIM#615721) PMID:22698282 PMID:23112089
- PDCD2: amber, (biallelic; Non-immune hydrops fetalis, MONDO:0009369, PDCD2-related) PMID:40208938
- FUZ: green, (biallelic; Neural tube defects 182940; Ciliopathy_MONDO_0005308, FUZ-related) PMID:21840926 PMID:38702430
- NUP62: red, (biallelic; Striatonigral degeneration, infantile, MIM#271930)
- UNC13A: red, (both monoallelic and biallelic; Congenital myasthenia; dyskinesia) PMID:27648472 PMID:28192369
- CHAF1A: green, (monoallelic; oculoauriculovertebral spectrum with radial defects  MONDO:0007712, CHAF1A-related) PMID:39333427
- EFEMP2: green, (biallelic; Autosomal recessive cutis laxa type 1B (ARCL1B), MIM# 614437) PMID:30140196 PMID:23532871
- MOCS1: green, (biallelic; Molybdenum cofactor deficiency A, MIM# 252150) PMID:9921896 PMID:12754701
- DLL3: green, (biallelic; Spondylocostal dysostosis 1, autosomal recessive, MIM# 277300) PMID:10742114 PMID:12746394
- HUWE1: green, (x-linked; Mental retardation, X-linked syndromic, Turner type, MIM#309590)
- RFWD3: amber, (biallelic; Fanconi anaemia, complementation group W, OMIM:617784) PMID:28691929
- SOX9: green, (monoallelic; Campomelic dysplasia with autosomal sex reversal (MIM#114290); Campomelic dysplasia (MIM#114290)) PMID:30712880 PMID:28425981
- PHEX: green, (x-linked; Hypophosphatemic rickets, X-linked dominant - MIM#307800) PMID:29791829 PMID:16055933
- DNAH1 (dynein axonemal heavy chain 1): amber, (biallelic; Situs inversus; primary ciliary dyskinesia, MIM#617577) PMID:25927852 PMID:31507630
- LIFR: green, (both monoallelic and biallelic; Stuve-Wiedemann syndrome/Schwartz-Jampel type 2 syndrome, MIM# 601559; CAKUT) PMID:28334964
- ANTXR1: green, (biallelic; GAPO syndrome, MIM# 230740) PMID:23602711 PMID:25045128
- NHP2: red, (biallelic; Dyskeratosis congenita, autosomal recessive 2, MIM# 613987; H yeraal-Hreidarsson syndrome) PMID:18523010 PMID:31985013
- ODC1 (ornithine decarboxylase 1): green, (monoallelic; Bachmann-Bupp syndrome (MIM#619075)) PMID:30475435 PMID:30239107
- ARHGAP31: green, (monoallelic; Adams-Oliver syndrome 1, MIM#100300)
- SHANK2: red, (monoallelic; {Autism susceptibility 17}, MIM#	613436)
- ZBTB24: green, (biallelic; Immunodeficiency-centromeric instability-facial anomalies syndrome 2 - MIM#614069) PMID:32865561 PMID:21596365
- SAMHD1: green, (biallelic; Aicardi-Goutieres syndrome 5, MIM#612952) PMID:21102625
- DDX59: green, (biallelic; Orofaciodigital syndrome V, MONDO:0008267; Orofaciodigital syndrome V, OMIM:174300) PMID:29127725 PMID:23972372
- NDUFB11: green, (x-linked; Mitochondrial complex I deficiency, nuclear type 30 MIM#301021; Linear skin defects with multiple congenital anomalies 3, XLD (MIM#300952)) PMID:30423443 PMID:25772934
- SLC37A4: amber, (biallelic; Glycogen storage disease Ib 232220; Congenital disorder of glycosylation, type IIw 619525) PMID:32884905 PMID:33728255
- SLC16A2: amber, (x-linked; Allan-Herndon-Dudley syndrome, MIM# 300523) PMID:15980113 PMID:31410843
- IHH: green, (both monoallelic and biallelic (but biallelic mutations cause a more severe disease form); Acrocapitofemoral dysplasia MIM#607778; Brachydactyly, type A1 MIM#112500) PMID:34530144 PMID:12632327
- TCTN1: green, (biallelic; Joubert syndrome 13, MIM# 614173) PMID:21725307 PMID:26477546
- GFRA1: green, (biallelic; Renal hypodysplasia/aplasia 4, MIM# 619887) PMID:33020172 PMID:34737117
- PDHX: amber, (biallelic; Lactic acidaemia due to PDX1 deficiency MIM#245349) PMID:20002125 PMID:34873726
- PRSS56: green, (biallelic; Microphthalmia, isolated 6, MIM# 613517) PMID:21532570 PMID:23127749
- SHROOM4: green, (x-linked; Stocco dos Santos X-linked mental retardation syndrome, 300434) PMID:32565546 PMID:16249884
- SNRPB: green, (monoallelic; Cerebrocostomandibular syndrome, MIM# 117650) PMID:25047197 PMID:25504470
- CYC1: red, (biallelic; Mitochondrial complex III deficiency, nuclear type 6, MIM# 615453) PMID:23910460
- BMP4: green, (monoallelic; Orofacial cleft 11 600625; Microphthalmia, syndromic 6, MIM# 607932) PMID:21340693 PMID:31053785
- TBX15: green, (biallelic; Cousin syndrome, MIM# 260660; Craniofacial Dysmorphism, Hypoplasia of Scapula and Pelvis, and Short Stature) PMID:19068278 PMID:24039145
- POLR3B: red, (biallelic; Leukodystrophy, hypomyelinating, 8, with or without oligodontia and/or hypogonadotropic hypogonadism, OMIM:614381)
- SLC25A20 (solute carrier family 25 member 20): amber, (biallelic; Carnitine-acylcarnitine translocase deficiency, MIM#212138) PMID:34784499 PMID:32337051
- PPP1CB: green, (monoallelic; Noonan syndrome-like disorder with loose anlagen hair 2, OMIM # 617506) PMID:32476286 PMID:28211982
- AUTS2: green, (monoallelic; Intellectual developmental disorder, autosomal dominant 26, MIM# 615834) PMID:23332918 PMID:25205402
- ATP6V1B2: green, (monoallelic; Zimmermann-Laband syndrome 2, MIM# 616455; Deafness, congenital, with onychodystrophy, autosomal dominant, MIM# 124480) PMID:25915598 PMID:24913193
- VPS35L: green, (biallelic; Ritscher-Schinzel syndrome-3 (RTSC3), MIM#619135) PMID:25434475 PMID:31712251
- ADAR: red, (both monoallelic and biallelic; Aicardi-Goutieres syndrome 6, MIM# 615010)
- CHD3: amber, (monoallelic; Snijders Blok-Campeau syndrome, MIM#618205) PMID:30397230
- ALG1: green, (biallelic; Congenital disorder of glycosylation, type Ik, MIM# 608540) PMID:26931382
- TUBGCP2: green, (biallelic; Pachygyria, microcephaly, developmental delay, and dysmorphic facies, with or without seizures, OMIM #	618737)
- NPHP3: green, (biallelic; Meckel syndrome 7, MIM# 267010; Nephronophthisis 3, MIM# 604387) PMID:18371931
- UBE2A: red, (x-linked; Mental retardation, X-linked syndromic, Nascimento-type (MIM#300860)) PMID:24053514 PMID:16909393
- EXOSC8: green, (biallelic; Pontocerebellar hypoplasia, type 1C - MIM#616081) PMID:34210538 PMID:24989451
- RSPH1: red, (biallelic; Ciliary dyskinesia, primary, 24 (MIM#615481)) PMID:30166424 PMID:23993197
- DLG4: red, (monoallelic; Intellectual developmental disorder 62, MIM#	618793) PMID:27479843 PMID:25123844
- SLC26A4: red, (biallelic; Pendred syndrome - MIM#274600)
- PRRX1: green, (both monoallelic and biallelic; Agnathia-otocephaly complex, MIM# 202650) PMID:21294718 PMID:22211708
- CPS1: red, (biallelic; Carbamoylphosphate synthetase I deficiency MIM#237300) PMID:8486760 PMID:17310273
- CA2: green, (biallelic; Osteopetrosis, autosomal recessive 3, with renal tubular acidosis, MIM#259730)
- DYNC2H1: green, (biallelic; Short-rib thoracic dysplasia 3 with or without polydactyly, MIM# 613091; MONDO:0013127) PMID:19442771 PMID:19361615
- CC2D1A: red, (biallelic; Mental retardation, autosomal recessive 3, MIM# 608443) PMID:25066123
- TMTC3 (transmembrane O-mannosyltransferase targeting cadherins 3): green, (biallelic; Lissencephaly 8 (MIM#617255)) PMID:27773428 PMID:28973161
- BBS7: green, (biallelic; Bardet-Biedl syndrome 7, MIM# 615984; MONDO:0014435) PMID:12567324 PMID:21937992
- MBOAT7: amber, (biallelic; Intellectual disability MIM#617188) PMID:33335874 PMID:32645526
- POLG: amber, (both monoallelic and biallelic; POLG-related disorders) PMID:20301791 PMID:29358615
- MYRF: green, (monoallelic; Cardiac-urogenital syndrome, MIM# 618280; Nanophthalmos 1, MIM# 600165) PMID:30985895 PMID:30070761
- RAD21: green, (monoallelic; Cornelia de Lange syndrome 4, MIM# 614701; Holoprosencephaly) PMID:30125677 PMID:32696056
- HBA1: green, (biallelic; Thalassaemia, alpha-, 604131; Fetal hydrops)
- NIPBL: green, (monoallelic; Cornelia de Lange syndrome 1, MIM# 122470)
- DHTKD1: amber, (biallelic; 2-aminoadipic 2-oxoadipic aciduria MIM#204750; Disorders of histidine, tryptophan or lysine metabolism) PMID:23141294 PMID:29661920
- MSX2: green, (monoallelic; Craniosynostosis 2 (MIM#604757); Parietal foramina 1 (MIM#168500)) PMID:23949913 PMID:27884935
- POMT2: green, (biallelic; Muscular dystrophy-dystroglycanopathy (congenital with brain and eye anomalies), type A, 2 613150) PMID:15894594 PMID:17878207
- LMBR1: green, (both monoallelic and biallelic; Laurin-Sandrow syndrome, MIM# 135750; Polydactyly, preaxial type II 174500)
- FH: green, (biallelic; Fumarase deficiency, MIM# 606812) PMID:23137060
- ALDH7A1: red, (biallelic; Epilepsy, pyridoxine-dependent, MIM# 266100)
- ALPL (alkaline phosphatase, biomineralization associated): green, (biallelic; Hypophosphatasia, infantile MIM# 241500) PMID:19500388 PMID:23688511
- RELN: green, (biallelic; Lissencephaly 2 (Norman-Roberts type), MIM# 257320) PMID:10973257 PMID:29671837
- RARB: green, (both monoallelic and biallelic; Microphthalmia, syndromic 12, MIM# 615524) PMID:24075189 PMID:22686418
- MTOR: green, (monoallelic; Smith-Kingsmore syndrome, MIM# 616638) PMID:33077954
- WNT10B: green, (biallelic; Split-hand/foot malformation 6, OMIM:225300) PMID:20635353 PMID:24211389
- KMT2C: green, (monoallelic; Kleefstra syndrome 2, MIM#617768) PMID:29276005 PMID:22726846
- TBX1: green, (monoallelic; DiGeorge syndrome, MIM# 188400) PMID:31428446 PMID:32110744
- SMAD5: green, (monoallelic; Congenital heart disease, MONDO:0005453, SMAD5-related) PMID:40619738
- MTRFR: red, (biallelic; Combined oxidative phosphorylation deficiency 7, MIM# 613559; Spastic paraplegia 55, autosomal recessive, MIM# 615035) PMID:32478789
- NEXN: green, (both monoallelic and biallelic (but biallelic mutations cause a more severe disease form); Lethal fetal cardiomyopathy; Hydrops fetalis) PMID:33947203 PMID:33949776
- DLX5: green, (both monoallelic and biallelic; Split-hand/foot malformation 1 with sensorineural hearing loss MIM#220600; Split-hand/foot malformation 1 MIM#183600) PMID:22121204 PMID:24496061
- TSEN34: red, (biallelic; Pontocerebellar hypoplasia type 2C, MIM# 612390) PMID:18711368
- TWIST2: green, (both monoallelic and biallelic; Ablepharon-macrostomia syndrome, 200110; Barber-Say syndrome, 209885) PMID:26119818 PMID:20691403
- BBS2: green, (biallelic; Bardet-Biedl syndrome 2, MIM# 615981) PMID:11567139 PMID:16823392
- TK2: red, (biallelic; Mitochondrial DNA depletion syndrome 2 (myopathic type) (MIM#609560))
- GDF11: green, (monoallelic; Vertebral hypersegmentation and orofacial anomalies (VHO), MIM#619122) PMID:31215115 PMID:34113007
- TWIST1: green, (monoallelic; Craniosynostosis 1, MIM# 123100; Saethre-Chotzen syndrome with or without eyelid anomalies, MIM# 101400) PMID:17343269 PMID:9585583
- PLOD2: green, (biallelic; Bruck syndrome 2 , OMIM #609220) PMID:22689593 PMID:12881513
- CHST14: green, (biallelic; Ehlers-Danlos syndrome, musculocontractural type 1, MIM#601776) PMID:25703627 PMID:26373698
- FAH: red, (biallelic; Tyrosinemia, type I, MIM#276700) PMID:15759101
- GHR: green, (both monoallelic and biallelic; Growth hormone insensitivity, partial, MIM#604271; Laron dwarfism, MIM#262500) PMID:9360502
- MMP13: red, (both monoallelic and biallelic; Metaphyseal anadysplasia 1 (MIM#602111); Metaphyseal dysplasia, Spahr type (MIM#250400)) PMID:19615667 PMID:24781753
- SPECC1L: green, (monoallelic; Opitz GBBB syndrome, type II, MIM# 145410; Autosomal dominant Opitz G/BBB syndrome, MONDO:0007779) PMID:32954677
- DHCR24: green, (biallelic; Desmosterolosis, MONDO:0011217)
- XYLT2: green, (biallelic; Spondyloocular syndrome MIM# 605822) PMID:26027496 PMID:26987875
- GINS3: green, (biallelic; Meier-Gorlin syndrome 9, MIM# 621512) PMID:35603789
- MAST1: green, (monoallelic; Mega-corpus-callosum syndrome with cerebellar hypoplasia and cortical malformations - #61827; corpus callosum anomalies) PMID:32818970 PMID:32198973
- LMX1B: green, (monoallelic; Nail-patella syndrome, MIM# 161200, MONDO:0008061) PMID:29089684
- CWC27: green, (biallelic; Retinitis pigmentosa with or without skeletal anomalies, MIM# 250410) PMID:28285769 PMID:31481716
- GFM1: green, (biallelic; Combined oxidative phosphorylation deficiency 1 MIM#609060) PMID:31680380 PMID:25852744
- SH3PXD2B: green, (biallelic; Frank-ter Haar syndrome, MIM#249420) PMID:15523657 PMID:24105366
- H3-3A: green, (monoallelic; Bryant-Li-Bhoj neurodevelopmental syndrome 1, MIM#	619720) PMID:33268356
- MYT1 (myelin transcription factor 1): green, (monoallelic; Hemifacial microsomia, MONDO:0015398) PMID:28612832 PMID:27358179
- SKIC2: green, (biallelic; Trichohepatoenteric syndrome 2, MIM#614602)
- TMEM53: red, (biallelic; Craniotubular dysplasia, Ikegawa type - MIM#619727) PMID:33824347
- PLK1: amber, (biallelic; Neurodevelopmental disorder, PLK1-related, MONDO:0700092) PMID:33875846
- TNNT3: green, (monoallelic; Arthrogryposis, distal, type 2B2, OMIM:618435; Arthrogryposis, distal, type 2B2, MONDO:0032750) PMID:25337069 PMID:32779773
- FAM20C: green, (biallelic; Raine syndrome MIM#259775) PMID:19250384 PMID:20825432
- SATB2 (SATB homeobox 2): green, (monoallelic; Glass syndrome, MIM# 612313; MONDO:0100147) PMID:29023086 PMID:28151491
- C2orf69 (chromosome 2 open reading frame 69): green, (biallelic; Combined oxidative phosphorylation deficiency-53 (COXPD53), MIM#619423)
- CRELD1: red, (monoallelic; Atrioventricular septal defect, partial, with heterotaxy syndrome 606217) PMID:22740159
- MSL3: green, (x-linked; Basilicata-Akhtar syndrome, MIM# 301032) PMID:30224647
- ROGDI (rogdi atypical leucine zipper): green, (biallelic; Kohlschutter-Tonz syndrome, MIM# 226750) PMID:22424600 PMID:23086778
- GALC: red, (biallelic; Krabbe disease, OMIM:245200)
- POU1F1: green, (biallelic; Pituitary hormone deficiency, combined, 1, MIM# 613038) PMID:7593413
- GK: red, (x-linked; Glycerol kinase deficiency MIM#307030) PMID:8651297
- IL1RAPL1 (interleukin 1 receptor accessory protein like 1): red, (x-linked; Intellectual developmental disorder, X-linked 21 MIM#300143) PMID:34452636 PMID:27470653
- DOCK6: green, (biallelic; Adams-Oliver syndrome 2, MIM#614219) PMID:21820096 PMID:23522784
- PEX3: green, (biallelic; Peroxisome biogenesis disorder 10A (Zellweger), MIM# 614882) PMID:21031596
